RP1 (Homo sapiens): relations recorded in curated interaction databases

RP1 interacts with APC (HPRD) [PMID 10188731]; BCLAF1 (IntAct/BioGRID) [PMID 30021884]; CUL3 (BioGRID) [PMID 35563538]; H2BC9 (IntAct/BioGRID) [PMID 30021884]; NPM1 (IntAct/BioGRID) [PMID 30021884]; PSMD14 (BioGRID) [PMID 30745168]; RARA (BioGRID) [PMID 30021884].